Organism: Homo sapiens
Source: Alliance of Genome Resources disease annotations
Evidence codes: IAGP association of genotype and phenotype

Associated genes (1):
- METTL23 (methyltransferase 23, arginine): implicated, IAGP

Disease: autosomal recessive intellectual developmental disorder 44
An autosomal recessive intellectual developmental disorder that has material basis in homozygous mutation in the METTL23 gene on chromosome 17q25.
Identifier: DOID:0081208
Synonyms: INTELLECTUAL DISABILITY, AUTOSOMAL RECESSIVE 44; mental retardation, autosomal recessive 44; METTL23-RELATED CONDITION; MRT44
Parent terms: is a autosomal recessive intellectual developmental disorder
